KYSE510
Homo sapiens, Harmonizome dataset CCLE Cell Line Gene CNV Profiles

disease: carcinoma, squamous cell (Cell Line Ontology, CLO_0007135)

Set type: cell line
Association: gene-cell line associations by copy number variation of gene across cell lines
Measurement: copy number variation by microarray

High copy number (441):
KRTAP5-7, KRTAP5-9, TSHZ3, DHCR7, KRTAP5-8, KRTAP5-11, KRTAP5-10, FLJ42102, LINC03103, NADSYN1, ZNF397, ZSCAN30, MIR3975, ZNF24, ZNF271P, ZNF396, DTNA, INO80C, MIR187, GALNT1, C18ORF21, SLC39A6, ELP2, MOCOS, ZNF536,
MAPRE2, EMILIN2, NDC80, CBX3P2, LOC727896, LPIN2, METTL4, DLGAP1-AS3, DLGAP1-AS5, ROCK1P1, MIR3664, COLEC12, THOC1, USP14, TGIF1, TNFRSF11B, MAL2, INTS3, SHANK2-AS1, DLGAP1-AS1, DLGAP1, LINC00470, RPRD1A, MIR548K, CLUL1,
TYMSOS, TYMS, YES1, ADCYAP1, UTP23, SMCHD1, MYOM1, CCN3, MED30, TRPS1, SAMD12-AS1, SHANK2, AARD, MIR3610, RAD21-AS1, RAD21, PGM5, CETN1, ENOSF1, COLEC10, MYL12A, MYL12B, EIF3H, CTTN, PPFIA1,
BIRC8, FAM90A27P, SAMD12, FYTTD1, RPL35A, LINC00536, LILRB1, LILRB4, SLC30A8, LMLN, VN1R4, VN1R2, ZNF845, ZNF765, ZNF677, ZNF525, MIR922, LRCH3, RUBCN, EXT1, LILRA1, ZNF415, ZNF347, DRC9, TPM3P9,
ANKRD18DP, VSTM1, TARM1, OSCAR, LAIR2, TRIM37, LILRA2, KIR3DX1, USP51, ZNF813, ZNF761, MIR4536-1, MAGEH1, BIN1, FOXR2, NDUFA3, MYADM, ZNF665, CACNG6, CACNG8, MIR935, TFPT, LENG1, HNRNPA1P10, CNOT3,
TMC4, PRPF31, MBOAT7, TSEN34, VCF2, PAGE5, MTRNR2L10, PAGE3, LAIR1, TESMIN, LILRA4, LILRB5, DPRX, LOC284379, MIR520D, MIR520G, MIR517B, MIR516B1, MIR517C, MIR518A2, MIR518D, MIR519A1, MIR527, MIR516A1, MIR518E,
MIR521-1, MIR522, MIR520H, MIR518A1, LILRA5, MIR498, MIR1323, MIR512-1, MIR512-2, MIR520E, MIR515-1, MIR519E, MIR515-2, MIR518B, MIR518F, MIR520F, MIR518C, MIR520B, MIR524, MIR521-2, MIR519D, MIR526B, MIR517A, MIR520A, MIR520C,
MIR523, MIR519C, MIR525, MIR1283-1, MIR526A1, LILRB2, MIR4435-2HG, CDC42EP5, LENG9, LENG8, CACNG7, PRKCG, LINC01098, TRO, PAGE2B, PFKFB1, MAGED2, SNORA11, MIR1283-2, MIR516A2, MIR519A2, ZNF331, MIR516B2, MIR526A2, MIR519B,
RPS9, MIR4752, MRPL21, CPT1A, TTYH1, NLRP12, MIR1208, MIR371B, MIR372, MIR373, MIR371A, LINC00648, LRRC4C, ALAS2, APEX2, LILRA3, THOC3, PAGE2, ARHGAP42, SV2B, VPS33B, HDDC3, MAN2A2, FURIN, FES,
UNC45A, RCCD1, PRC1-AS1, PRC1, FAM174B, LOC283194, LETR1, LINC00924, BLM, MIR3920, TRPC6, C15orf32, ST8SIA2, LINC00930, RGMA, MIR1207, LINC00923, CES1, LILRB3, LOC100507217, RRAGB, MIR3175, ANGPTL5, IGHMBP2, MIR1206,
ASB9P1, MMP10, WTAPP1, MMP3, MMP1, MMP12, LILRA6, CNTN5, SLCO3A1, ARRDC4, PGR, CHD2, YY1AP1, MMP8, CEP126, MIR1205, FXYD5, LOC220729, SELENOS, SNRPA1, LOC100507472, NR2F2, MIR1469, GOLGA6L9, RPS17,
MMP27, MRGPRD, MIR4714, SPATA8, APLNR, MCTP2, FAM169BP, ALDH1A3, UBE2Q2P2, LRRK1, BIRC2, BIRC3, TMEM123, MRGPRF, SYNM, FFAR3, LRRC28, TTC23, TM2D3, LMO2, LYSMD4, CASC8, LRRC55, LINS1, DNM1P46,
ASB7, CHSY1, PGPEP1L, CFAP300, MEF2A, OR9G4, MMP7, FAT1, LRFN3, OR4F15, TYROBP, HCST, IGF1R, OR4F6, TARS3, ZNF565, ZNF146, POU5F1B, C11orf91, CD59, CSTF3-DT, PCSK6, MMP20, CCDC110, PDLIM3,
LRP2BP, CFAP96, UFSP2, ANKRD37, STOX2, ARHGAP33, NPHS1, NFKBID, KIRREL2, APLP1, ACSL1, LIN37, PROSER3, HSPB6, PSENEN, U2AF1L4, IGFLR1, FBXO3, OR5AK2, LOC731424, MIR3945, SLED1, YAP1, CLIP3, ALKBH6,
LINC00290, SDHAF1, SYNE4, COX7A1, SPATA41, CSTF3, OR5AK4P, RAG1, RAG2, IFTAP, PRODH2, ADAMTS17, KIAA1549L, TRAPPC11, RWDD4, KMT2B, LINC01093, HELT, COMMD9, THAP8, POLR2I, TBCB, CAPNS1, CERS3, TRAF6,
MGC45800, PVT1, NAT10, TLR3, CAPRIN1, CLDN24, CLDN22, LOC389247, ING2, CDKN2AIP, KRTDAP, SORBS2, SLC15A5, DMKN, SBSN, GAPDHS, TMEM147, LOC100506469, CAT, PRR5L, TPCN2, OR4F13P, CASP3, COX6B1, ZBTB32,
UPK1A-AS1, ETV2, UPK1A, CENPU, MTNR1A, WDR62, NOL4, ABTB2, MIR1305, FFAR2, TENM3, LOC728175, RBM42, HAUS5, HIPK3, ATP4A, ELF5, CFAP97, SLC25A4, SNX25, WWC2-AS2, CIBAR1P2, MIR3973, TRIML2, ZFP42,
TRIML1, DCTD, OR8U8, LOC100128682, EHF, FLJ38576, F11, F11-AS1, IRF2, MIR1204, LDLRAD3, MIR5196, CD22, FFAR1, CYP4V2, KLKB1

Low copy number (147):
H3C6, H2AC8, H2BC8, GREB1L, H1-3, CFHR4, GSTM2P1, C4orf36, LOC100506746, H2BC7, FRG2B, H3C4, H2AC7, TSHR, H4C5, DNHD1, ZSCAN5B, GALP, ZSCAN5A, ZNF444, SLC10A6, ZNF542P, SPRED2, ROCK1, ZNF787,
ZNF407, MAMDC2, LURAP1L, DNAJC25-GNG10, DNAJC25, NLRP13, AFF1, RUNX1, WTIP, SCGB1B2P, SCGB2B2, BBS9, ATP2B2, ESR1, PDCD2L, UBA2, GPI, GARRE1, NLRP5, NLRP8, PLXDC2, CCND2, SMIM17, ZNF470, ZNF71,
LSM14A, PTPN13, SCN2A, ZNF835, ZFP28, SLC22A5, ZNF582-DT, ZNF583, ZNF667-AS1, ZNF471, CNTLN, PEG3-AS1, ZIM2, PEG3, MIMT1, ZNF132, ZNF667, PRR5, ZNF749, ZNF17, VN1R1, ZNF805, AURKC, ZNF460, MIR4754,
ZNF497, A1BG, A1BG-AS1, ZNF837, ZNF304, ZNF547, TRAPPC2B, ZNF548, ZNF543, ZNF772, ZIM3, DUXA, ZNF264, ZSCAN22, ZNF416, ZIK1, ZNF530, ZNF134, ZNF586, ZNF550, FKBP1AP1, ZNF549, ZNF776, ZNF256, ZNF582,
RPS5, LOC646862, ZNF584, MICU3, GPRC5A, RYR3, USP29, ZNF8, ZNF211, ZNF773, ZSCAN4, ZNF671, ZNF274, WLS, ZNF544, ZNF154, ZNF551, ZNF587, ZNF552, ZSCAN1, C19orf18, LOC100128398, GNG12-AS1, ZNF587B, ZNF418,
ZNF606, TMEM132B, ZNF419, ZNF814, ZNF417, ZNF135, ZNF329, ZSCAN18, PIK3CA, OR2B2, ADARB2, OCIAD2, DCAF4L1, SLC30A9, SHISA3, ASIC2, PHOX2B, TMEM33, SLC10A4, BEND4, SLAIN2, OCIAD1
